retrograde trans-synaptic signaling by trans-synaptic protein complex
Sus scrofa, Gene Ontology annotations

Cell-cell signaling from postsynapse to presynapse, across the synaptic cleft, mediated by trans-synaptic protein complex.

Identifier: GO:0098942
Parent terms: is a retrograde trans-synaptic signaling; is a trans-synaptic signaling by trans-synaptic complex
Aspect: biological process
Evidence codes: IEA electronic annotation

Genes annotated directly (2):
- CADM1 (cell adhesion molecule 1): involved in, IEA
- TENM2 (teneurin transmembrane protein 2): involved in, IEA
